# nuclear envelope lumen

Organism: Drosophila melanogaster
Source: FlyBase phenotype annotations (phenotypic class, or the anatomical structure affected)

Genes whose perturbation gives this phenotype (1):
- PIG-B (Phosphatidylinositol glycan anchor biosynthesis class B): PIG-B<13> (larval stage) PMID:38261271
